# visual epilepsy

Organism: Rattus norvegicus
Source: Alliance of Genome Resources disease annotations
Evidence codes: IEA electronic annotation

Visual seizures mainly present as epileptic auras, but can be simple hallucinations related with an occipital origin, or complex hallucinations associated with more anterior regions of the brain. The appearance of lateralised visual phenomena suggests an origin located in the contralateral hemisphere.

Associated genes (5):
- Brat1 (BRCA1-associated ATM activator 1): implicated via orthology, IEA based on BRAT1 (Hsa)
- Lamc3 (laminin subunit gamma 3): implicated via orthology, IEA based on LAMC3 (Hsa)
- Prrt2 (proline-rich transmembrane protein 2): implicated via orthology, IEA based on PRRT2 (Hsa)
- Cacna1d (calcium voltage-gated channel subunit alpha1 D): implicated via orthology, IEA based on CACNA1D (Hsa)
- Hecw2 (HECT, C2 and WW domain containing E3 ubiquitin protein ligase 2): implicated via orthology, IEA based on HECW2 (Hsa)

Further genes annotated to more specific terms (39):
Trpm7 Adk Vars1 Chd2 Kcnj10 Kcnj2 Rbmx Pigq Kcnj14 Trpm6 Gata3 Pign Vars2 Slc25a10 Psat1 Slc6a1 Tbce Msx2 Otud7a Tbc1d24 Rbmxl1 Med17 Robo1 Robo2 Piga
Pigt Kcnj12 Robo3 Trpm3 Kcnj16 Phgdh Kcnj4 Pnkp Grin2b Ap1s2 Trpm1 Rtn4ip1 Arx Fmr1

Identifier: DOID:11832
Synonyms: childhood occipital visual epilepsy; COVE; Gastaut syndrome; idiopathic childhood occipital epilepsy, Gastaut type; late onset benign occipital epilepsy; Sensory Seizure
Parent terms: is a epilepsy; is a visual cortex disease; is a Neurologic Manifestations
Child terms with annotated genes: PHGDH deficiency (1); PSAT deficiency (1); hypoparathyroidism-retardation-dysmorphism syndrome (2); chromosome 15q13.3 microdeletion syndrome (5); myoclonic-atonic epilepsy (10); EAST syndrome (6); syndromic X-linked intellectual disability 5 (1); craniosynostosis 2 (1); autosomal dominant intellectual developmental disorder 6 (1); microcephaly, seizures, and developmental delay (1); multiple congenital anomalies-hypotonia-seizures syndrome (4); X-linked mental retardation Gustavson type (2); hypermethioninemia due to adenosine kinase deficiency (1); infantile cerebral and cerebellar atrophy with postnatal progressive microcephaly (1); optic atrophy 10 (1); Partington syndrome (1)
